regulation of calcium-dependent activation of synaptic vesicle fusion
Drosophila melanogaster, Gene Ontology annotations

Any process that modulates the frequency, rate or extent of calcium-dependent activation of synaptic vesicle fusion.

Identifier: GO:0150037
Parent terms: is a regulation of synaptic vesicle fusion to presynaptic active zone membrane
Regulates: regulates calcium-dependent activation of synaptic vesicle fusion
Aspect: biological process
Evidence codes: IMP mutant phenotype

Genes annotated directly (1):
- brp (bruchpilot): involved in, IMP PMID:16614170; IMP PMID:23960145
